Set: phosphate ion transport (GO:0006817)
Species: Saccharomyces cerevisiae
Database: YeastEnrichr library GO Biological Process 2018
Set type: genes annotated to a Gene Ontology biological process

Genes (10):
PHO87 MIR1 PHO91 PIC2 GTR1 DIC1 CTO1 PHO84 PHO90 PHO89
